Organism: Homo sapiens
Source: GeneSigDB
Tissue: Colon
Study organism: Human
Platform: Clontech_Atlas_13K
Source paper: PMID 15307139, Table3a1

Genes (16):
BTG2, CDC37, EIF3B, ELF4, GSK3B, HDAC2, IFI30, IRF6, MADD, NTF3, NUMA1, PHB2, PPP2R5A, RHOB, STAM, WEE1

Signature: Colon_Koehler04_18genes
Table 3. Up-regulated transcripts with statistical significance in the high-stage group compared with the low-stage group
